Organism: Rattus norvegicus
Source: Rat Genome Database disease ontology annotations
Evidence codes: ISO sequence orthology

Genes annotated directly (1):
- Cox6a2 (cytochrome c oxidase subunit 6A2): ISO from OMIM; ISO from ClinVar PMID:25741868

Disease: mitochondrial complex IV deficiency nuclear type 18
A COX deficiency, benign infantile mitochondrial myopathy that has material basis in homozygous or compound heterozygous mutation in the COX6A2 gene on chromosome 16p11.2.
Identifier: DOID:0070503
Synonyms: COX6A2-related condition; MC4DN18
Parent terms: is a autosomal recessive disease; is a COX deficiency, benign infantile mitochondrial myopathy
